GO term: mitochondrial protein processing
Species: Dictyostelium discoideum
Database: Gene Ontology annotations
Description: The peptide cleavage of mitochondrial proteins, including cleavage contributing to their import.
Identifier: GO:0034982
Parent terms: is a protein processing
Aspect: biological process
Evidence codes: IBA biological aspect of ancestor

Genes annotated directly (3):
- DDB_G0270738 (hypothetical protein): involved in, IBA
- DDB_G0284249 (peptidase M41, FtsH domain-containing protein): involved in, IBA
- rcaA (peptidase M41, FtsH domain-containing protein): involved in, IBA
